Organism: Escherichia coli K-12
Source: Gene Ontology annotations
Aspect: molecular function
Evidence codes: IBA biological aspect of ancestor; IDA direct assay; IEA electronic annotation

Genes annotated directly (1):
- hemL: enables, IDA PMID:1643048; IDA PMID:2045363; IEA; IBA

GO term: glutamate-1-semialdehyde 2,1-aminomutase activity
Catalysis of the reaction: (S)-4-amino-5-oxopentanoate = 5-aminolevulinate.
Identifier: GO:0042286
Parent terms: is a intramolecular aminotransferase activity
